GO term: long-chain fatty acid catabolic process
Species: Canis lupus familiaris
Database: Gene Ontology annotations
Description: The chemical reactions and pathways resulting in the breakdown of a long-chain fatty acid. A long-chain fatty acid has an aliphatic tail containing 13 to 22 carbons.
Identifier: GO:0042758
Synonyms: long-chain fatty acid breakdown; long-chain fatty acid catabolism; long-chain fatty acid degradation
Parent terms: is a long-chain fatty acid metabolic process; is a fatty acid catabolic process
Aspect: biological process
Evidence codes: IBA biological aspect of ancestor; IEA electronic annotation

Genes annotated directly (3):
- ABCD1 (ATP binding cassette subfamily D member 1): involved in, IEA
- ACADL (acyl-CoA dehydrogenase long chain): involved in, IEA; IBA
- ADTRP (androgen dependent TFPI regulating protein): involved in, IBA; IEA
